nuclear-transcribed mRNA catabolic process, 3'-5' exonucleolytic nonsense-mediated decay
Rattus norvegicus, Gene Ontology annotations

The chemical reactions and pathways resulting in the breakdown of the nuclear-transcribed mRNA transcript body of an mRNA in which an amino-acid codon has changed to a nonsense codon; occurs when the 3' end is not protected by a 3'-poly(A) tail; degradation proceeds in the 3' to 5' direction.

Identifier: GO:0070478
Synonyms: 3'-5' NMD; 3'-5' nonsense-mediated decay; 3'-5' nonsense-mediated mRNA decay; nuclear-transcribed mRNA breakdown, 3'-5' exonucleolytic nonsense-mediated decay; nuclear-transcribed mRNA catabolism, 3'-5' exonucleolytic nonsense-mediated decay; nuclear-transcribed mRNA degradation, 3'-5' exonucleolytic nonsense-mediated decay
Parent terms: is a nuclear-transcribed mRNA catabolic process, nonsense-mediated decay
Aspect: biological process
Evidence codes: IEA electronic annotation; ISO sequence orthology; ISS sequence or structural similarity

Genes annotated directly (3):
- Skic2 (SKI2 subunit of superkiller complex): involved in, ISO
- Skic3 (SKI3 subunit of superkiller complex): involved in, IEA; ISO
- Skic8 (SKI8 subunit of superkiller complex): involved in, ISS; ISO
